SELENOK (Homo sapiens): relations recorded in curated interaction databases

SELENOK interacts with AMIGO1 (IntAct/BioGRID) [PMID 32296183]; AQP6 (IntAct/BioGRID) [PMID 32296183]; BIK (IntAct/BioGRID) [PMID 32296183]; C6orf47 (IntAct/BioGRID) [PMID 32296183]; CFTR (IntAct) [PMID 36012204]; CLEC16A (BioGRID) [PMID 36538041]; CLN8 (BioGRID) [PMID 23142642]; CNR2 (IntAct/BioGRID) [PMID 32296183]; COMT (IntAct/BioGRID) [PMID 32296183]; CPLX4 (IntAct/BioGRID) [PMID 32296183]; CREB3 (BioGRID) [PMID 21516116]; EGLN3 (BioGRID) [PMID 26972000]; ERBB2 (IntAct/BioGRID) [PMID 31980649]; ERBB3 (IntAct/BioGRID) [PMID 31980649]; ERBB4 (IntAct/BioGRID) [PMID 31980649]; ERGIC3 (IntAct/BioGRID) [PMID 32296183]; FAM209A (IntAct/BioGRID) [PMID 32296183]; FFAR2 (IntAct/BioGRID) [PMID 32296183]; GLP1R (BioGRID) [PMID 26272612]; GORAB (IntAct/BioGRID) [PMID 32296183]; GPR35 (IntAct/BioGRID) [PMID 28298427]; GPX8 (IntAct/BioGRID) [PMID 32296183]; IL10RA (IntAct/BioGRID) [PMID 32296183]; KLHDC2 (BioGRID) [PMID 30526872]; LMBR1L (BioGRID) [PMID 31073040].
SELENOK interacts with LMNA (BioGRID) [PMID 24623722]; MAPK6 (BioGRID) [PMID 26972000]; MEP1B (IntAct) [PMID 27180358]; MFSD6 (IntAct/BioGRID) [PMID 32296183]; MMD (IntAct/BioGRID) [PMID 32296183]; MRM1 (IntAct/BioGRID) [PMID 32296183]; MTIF3 (IntAct/BioGRID) [PMID 32296183]; MUC1 (IntAct/BioGRID) [PMID 32296183]; OTUB1 (IntAct) [PMID 26752685]; PPARG (BioGRID) [PMID 30082770]; REEP4 (IntAct/BioGRID) [PMID 32296183]; RNF19B (IntAct/BioGRID) [PMID 32296183]; SELENOS (IntAct/BioGRID) [PMID 22119785, 26504085]; SLC10A1 (IntAct/BioGRID) [PMID 32296183]; SLC30A8 (IntAct/BioGRID) [PMID 32296183]; SLC35C2 (IntAct/BioGRID) [PMID 32296183]; SLC35E3 (IntAct/BioGRID) [PMID 32296183]; STMN4 (IntAct/BioGRID) [PMID 32296183]; STOM (IntAct/BioGRID) [PMID 32296183]; TMEM31 (BioGRID) [PMID 32296183]; TMPRSS2 (IntAct/BioGRID) [PMID 32296183]; TMX2 (IntAct/BioGRID) [PMID 32296183]; TNIP2 (BioGRID) [PMID 27609421]; VCP (BioGRID) [PMID 26504085, 29540532, 29599191].
SELENOK is in a complex with CANX (CORUM) [PMID 22016385]; DDOST (CORUM) [PMID 22016385]; DERL1 (CORUM) [PMID 22016385]; DERL2 (CORUM) [PMID 22016385]; RPN1 (CORUM) [PMID 22016385]; RPN2 (CORUM) [PMID 22016385]; SELENOS (CORUM) [PMID 22016385]; STT3A (CORUM) [PMID 22016385]; VCP (CORUM) [PMID 22016385]; ZDHHC6 (CORUM) [PMID 25368151].